positive regulation of epithelial cell proliferation involved in prostate gland development (GO:0060769)
Rattus norvegicus, miEAA, GO Annotations indirect mature

microRNAs (1):
rno-miR-200a-3p
